Organism: Homo sapiens
Source: ChEA3 tissue library, urinary
Content: genes co-expressed with the factor in samples of this tissue

Co-expressed genes (300):
SARNP, CCDC59, ZCRB1, SELENOH, PUS3, CAMLG, SNRPB2, PPIL4, TAF7, UQCC4, PINX1, MED19, PDCL3, EIF1B, MRPL21, ARL3, SMIM10L1, RAMAC, PSMA4, CFDP1, HPF1, CCDC34, CWC27, MRPL14, RPL26L1,
TCEAL4, MRPL13, RNF7, NXT1, GTF2A2, RTRAF, C14orf119, ING3, NDUFB6, PSMB5, TMEM223, SNRPE, PAK1IP1, SF3B6, PAFAH1B3, FKBP3, RBX1, XPA, ANAPC11, UQCC6, NGDN, ADPRM, PSMA7, NUFIP1, IFTAP,
PBDC1, RPS17P14, MFAP1, PSMB6, MED31, PSMC1, SNRPF, PFDN4, C1orf52, CCDC112, CHCHD1, DPY30, RBM22, ZNF511, RPS5, ARHGAP19-SLIT1, HIKESHI, RPL36AL, GTF2F2, CCDC43, RPL17, SPIN2B, SVBP, RPL21P18, LSM5,
PPP2R3C, PTPMT1, SNRPC, RPS27A, RPS14, TMSB15B, NDUFA12, DNAAF2, RPL5, UBXN1, MRPL32, GTF2F1, NEUROD1, POLR2G, NOL7, LSM6, POLR1F, TTC1, RSL1D1, JAGN1, HAUS1, DYNLT1, MED30, FAU, BEX1,
BEX2, RWDD1, C11orf58, PIN4, ALKBH2, AK6, NOSIP, MRPL11, CUTA, RP9, RPL11, CBX1, EBAG9, RP11-305B6.1, MALSU1, BEX3, TMEM126A, DPCD, ATF1, EAPP, YAE1, PRDX4, SDAD1, LSM2, TMSB15A,
COMMD6, RNF113A, LCMT1, TTF1, ALG5, MED10, NIFK, KCNJ2, SNRPD3, IWS1, RPL35A, PSMB1, EEF1E1, DYNLL1, BCAS2, XRCC4, POMP, RBMX2, MRPL18, DUT, UXT, LSM7, TRAPPC2B, PARK7, RPS3AP5,
EID1, RBP1, RP11-1035H13.3, CDC26, TAF11, SUMO2, MRPS21, UPF3B, H2AZ1, LEO1, ATP6V1G1, SSB, KATNA1, PWP1, CACYBP, SNW1, ENY2, CTB-1048E9.7, METAP2, CCDC167, AC090602.2, TPRKB, NUDC, GAP43, ZC3H15,
RPS23, MAGOHB, TMEM60, GMFB, ZCCHC10, IFI27L1, PTTG1, TRMT10C, DNAJC8, LTV1, SEC61B, SRP19, FUNDC1, RBM17, RPP38, PDRG1, TOMM5, MESD, NCBP2AS2, DMAC1, EIF3H, SNRNP25, TMEM70, ISY1, RIOK1,
MRPL22, MRPL51, GTPBP4, SPCS2, KCNJ3, PSMC6, SNRPD2, PSMA2, DKKL1, SMARCE1, ARL16, SDHAF3, CETN3, POLR2J, ATP23, AC007906.1, HINT1, UTP3, GADD45GIP1, GARIN5A, CKS2, RAE1, EMC6, RPS19, RPP21,
AMZ2P1, ARPC5L, SYF2, BCCIP, TEX30, ANP32B, NRBF2, RPL6, TXNL4A, RPS8, SURF2, DNAJC25, TMEM11, SELENOK, NDUFC2, COIL, NDUFS5, RPL14, PTRHD1, EEF1B2, CDC5L, COX5A, POLR2F, DYNLT2, RPL19,
NDUFAF2, SMNDC1, GPN3, TERF2IP, GPATCH4, TMEM216, ACP1, ZSCAN16, MRPL1, MRPL16, PSMD7, RBIS, BTF3, HMGB1P20, RPS3AP44, SMC3, ZCCHC17, SF3B5, KIAA1586, GTF3C6, TTC9C, MBIP, PET117, TCEAL8, TGS1,
METTL23, PPM1G, TBCB, ARL13B, RPL35P9, THAP1, SLU7, MRPL50, ING2, MRM2, OSTC, NDUFAF4, TXNL1, SNRNP27, SCAND1, RNF8, BUD31, RPL24, RPF1, PDCD5, HMGB2, ESF1, RPS18, DDX46, COMMD2

Transcription factor: ZNF830 (zinc finger protein 830)
